Organism: Homo sapiens
Source: DSigDB
Evidence: approved drug, PubChem bioassay activity

Targets (1):
- PABPC1 (poly(A) binding protein cytoplasmic 1)

Compound: temozolomide
